GO term: (R)-2-hydroxyglutarate dehydrogenase activity
Species: Gallus gallus
Database: Gene Ontology annotations
Description: Catalysis of the reaction: (R)-2-hydroxyglutarate + acceptor = 2-oxoglutarate + reduced acceptor.
Identifier: GO:0051990
Synonyms: D-2-hydroxyglutarate dehydrogenase activity
Parent terms: is a oxidoreductase activity, acting on CH-OH group of donors
Aspect: molecular function
Evidence codes: IEA electronic annotation

Genes annotated directly (1):
- D2HGDH (D-2-hydroxyglutarate dehydrogenase): enables, IEA
